Organism: Homo sapiens
Source: miEAA, GO Annotations indirect mature

microRNAs (183):
hsa-miR-1-3p, hsa-miR-100-5p, hsa-miR-1180-3p, hsa-miR-1199-3p, hsa-miR-1202, hsa-miR-1207-5p, hsa-miR-122-5p, hsa-miR-1225-3p, hsa-miR-1229-5p, hsa-miR-124-3p, hsa-miR-1252-5p, hsa-miR-126-3p, hsa-miR-126-5p, hsa-miR-1262, hsa-miR-1264, hsa-miR-1267, hsa-miR-129-5p, hsa-miR-1293, hsa-miR-130b-5p, hsa-miR-139-5p, hsa-miR-143-5p, hsa-miR-16-5p, hsa-miR-181a-5p, hsa-miR-183-5p, hsa-miR-186-5p,
hsa-miR-193a-3p, hsa-miR-193b-3p, hsa-miR-194-3p, hsa-miR-194-5p, hsa-miR-197-5p, hsa-miR-200b-3p, hsa-miR-210-3p, hsa-miR-211-3p, hsa-miR-218-5p, hsa-miR-23a-3p, hsa-miR-24-3p, hsa-miR-26b-5p, hsa-miR-3127-3p, hsa-miR-3132, hsa-miR-3135b, hsa-miR-3150b-3p, hsa-miR-3156-3p, hsa-miR-3194-3p, hsa-miR-320a-3p, hsa-miR-328-5p, hsa-miR-335-5p, hsa-miR-362-3p, hsa-miR-363-5p, hsa-miR-3652, hsa-miR-367-5p,
hsa-miR-3672, hsa-miR-3689d, hsa-miR-375-3p, hsa-miR-3919, hsa-miR-3925-5p, hsa-miR-3972, hsa-miR-3973, hsa-miR-4270, hsa-miR-4301, hsa-miR-431-5p, hsa-miR-4423-5p, hsa-miR-4430, hsa-miR-4441, hsa-miR-4447, hsa-miR-4472, hsa-miR-4476, hsa-miR-4483, hsa-miR-4484, hsa-miR-4497, hsa-miR-449b-3p, hsa-miR-4514, hsa-miR-4525, hsa-miR-4533, hsa-miR-4649-3p, hsa-miR-4659a-3p,
hsa-miR-4659b-3p, hsa-miR-4664-3p, hsa-miR-4666a-5p, hsa-miR-4690-5p, hsa-miR-4691-3p, hsa-miR-4692, hsa-miR-4701-3p, hsa-miR-4755-3p, hsa-miR-4763-3p, hsa-miR-4773, hsa-miR-4784, hsa-miR-489-3p, hsa-miR-494-3p, hsa-miR-5006-5p, hsa-miR-5010-5p, hsa-miR-504-3p, hsa-miR-519a-3p, hsa-miR-519b-3p, hsa-miR-519c-3p, hsa-miR-520d-5p, hsa-miR-524-5p, hsa-miR-548a-5p, hsa-miR-548aa, hsa-miR-548ab, hsa-miR-548ac,
hsa-miR-548ad-5p, hsa-miR-548ae-5p, hsa-miR-548ak, hsa-miR-548am-5p, hsa-miR-548ap-3p, hsa-miR-548ap-5p, hsa-miR-548aq-5p, hsa-miR-548ar-5p, hsa-miR-548as-5p, hsa-miR-548au-5p, hsa-miR-548ay-5p, hsa-miR-548b-5p, hsa-miR-548bb-3p, hsa-miR-548bb-5p, hsa-miR-548c-5p, hsa-miR-548d-3p, hsa-miR-548d-5p, hsa-miR-548h-3p, hsa-miR-548h-5p, hsa-miR-548i, hsa-miR-548j-5p, hsa-miR-548o-5p, hsa-miR-548t-3p, hsa-miR-548w, hsa-miR-548y,
hsa-miR-548z, hsa-miR-559, hsa-miR-5691, hsa-miR-5698, hsa-miR-576-5p, hsa-miR-599, hsa-miR-607, hsa-miR-6134, hsa-miR-624-3p, hsa-miR-6501-5p, hsa-miR-651-3p, hsa-miR-6729-3p, hsa-miR-6731-5p, hsa-miR-6736-5p, hsa-miR-6740-3p, hsa-miR-6741-5p, hsa-miR-6745, hsa-miR-6748-5p, hsa-miR-6754-5p, hsa-miR-6756-3p, hsa-miR-6756-5p, hsa-miR-6760-5p, hsa-miR-6766-5p, hsa-miR-6769a-5p, hsa-miR-6769b-5p,
hsa-miR-6783-5p, hsa-miR-6793-3p, hsa-miR-6795-5p, hsa-miR-6805-3p, hsa-miR-6808-5p, hsa-miR-6824-5p, hsa-miR-6826-5p, hsa-miR-6851-5p, hsa-miR-6856-3p, hsa-miR-6864-3p, hsa-miR-6870-3p, hsa-miR-6875-3p, hsa-miR-6876-5p, hsa-miR-6880-5p, hsa-miR-6885-5p, hsa-miR-6887-5p, hsa-miR-6893-5p, hsa-miR-7109-5p, hsa-miR-7156-3p, hsa-miR-744-3p, hsa-miR-769-5p, hsa-miR-7845-5p, hsa-miR-7847-3p, hsa-miR-8055, hsa-miR-8064,
hsa-miR-8085, hsa-miR-8485, hsa-miR-92a-1-5p, hsa-miR-92a-2-5p, hsa-miR-93-3p, hsa-miR-940, hsa-miR-942-5p, hsa-miR-96-5p

microRNA set: non-membrane spanning protein tyrosine phosphatase activity (GO:0004726)
